Organism: Homo sapiens
Source: KEA3, Cheng.KSIN library
Content: kinase-substrate interactions compiled by Cheng and colleagues

Substrates (8):
CNN3, DPYSL2, LIMK2, PPP1R12A, PPP1R14A, PPP1R14B, SH3GL2, SORL1

Kinase: ROCK2 (Rho associated coiled-coil containing protein kinase 2)
